progeroid syndrome
Caenorhabditis elegans, Alliance of Genome Resources disease annotations

A syndrome that is characterized by the premature onset of age-related pathologies.

Identifier: DOID:0081332
Synonyms: progeroid disease; progeroid syndromes
Parent terms: is a syndrome
Child terms with annotated genes: XFE progeroid syndrome (2); Wiedemann-Rautenstrauch syndrome (1); Nestor-Guillermo progeria syndrome (1); progeria (17); Werner syndrome (10)
Evidence codes: IEA electronic annotation

Associated genes (2):
- K02F3.12 (Putative ATP-dependent DNA helicase Q1): implicated via orthology, IEA based on RECQL (Hsa)
- lem-2 (LEM protein 2): implicated via orthology, IEA based on LEMD2 (Hsa)

Further genes annotated to more specific terms (23):
- ercc-1 (ERCC1-like central domain-containing protein)
- sir-2.4 (NAD-dependent protein deacetylase sir-2.4)
- xpf-1 (DNA repair endonuclease XPF)
- wrn-1 (ATP-dependent helicase wrn-1)
- him-6 (RecQ-like DNA helicase blm-1)
- dvc-1 (DNA-dependent metalloprotease dvc-1)
- pold-1 (DNA polymerase delta catalytic subunit)
- F17E5.2 (putative calcium-binding mitochondrial carrier F17E5.2)
- baf-1 (Barrier-to-autointegration factor 1)
- rpc-1 (DNA-directed RNA polymerase subunit)
- mtx-2 (Metaxin-2 homolog)
- dna-2 (DNA replication ATP-dependent helicase/nuclease DNA2)
- F59F5.3 (Protein kinase domain-containing protein)
- pif-1 (ATP-dependent DNA helicase;ATP-dependent DNA helicase PIF1)
- ifc-1 (Intermediate filament protein ifc-1)
- lmn-1 (Lamin-1)
- ifa-1 (Intermediate filament protein A;Intermediate filament protein ifa-1)
- fce-1 (CAAX prenyl protease 1 homolog)
- polg-1 (DNA-directed DNA polymerase)
- ifb-2 (Intermediate filament protein ifb-2)
- ifa-3 (Intermediate filament protein ifa-3)
- mua-6 (Intermediate filament protein ifa-2)
- mir-124 (ncRNA)
